# regulation of mitotic cell cycle phase transition

Organism: Drosophila melanogaster
Source: Gene Ontology annotations
Aspect: biological process
Evidence codes: IEA electronic annotation; IMP mutant phenotype

Any process that modulates the frequency, rate or extent of mitotic cell cycle phase transition.

Genes annotated directly (3):
- mei-41 (meiotic 41): involved in, IMP PMID:29746464
- wrd (well-rounded): involved in, IEA
- Cdk1 (Cyclin-dependent kinase 1): involved in, IMP PMID:29746464

Further genes annotated to more specific terms (96):
- APC4 (Anaphase Promoting Complex subunit 4)
- l(2)dtl (lethal-(2)-denticleless)
- CG15237 (uncharacterized protein)
- mre11 (meiotic recombination 11)
- Cdc16 (Cell division cycle 16)
- Zwilch (zwilch)
- mir-252 (mir-252 stem loop)
- dap (dacapo)
- tws (twins)
- Chro (Chromator)
- Rif1 (Rap1 interacting factor 1)
- ci (cubitus interruptus)
- Mps1 (Monopolar spindle 1)
- mus101 (mutagen-sensitive 101)
- puc (puckered)
- fzr (fizzy-related)
- brm (brahma)
- Rbf2 (Retinoblastoma-family protein 2)
- Bub1 (Bub1 kinase)
- Mgtor (Megator)
- Tctp (Translationally controlled tumor protein)
- CG43295 (uncharacterized protein)
- rux (roughex)
- Dsor1 (Downstream of raf1)
- Myt1 (Myt1)
- Claspin (claspin)
- mir-10404-3 (mir-10404-3 stem loop)
- ago (archipelago)
- sgg (shaggy)
- Mfap1 (Microfibril-associated protein 1)
- ida (imaginal discs arrested)
- mir-10404-2 (mir-10404-2 stem loop)
- Mad (Mothers against dpp)
- Egfr (Epidermal growth factor receptor)
- Mad1 (Mitotic arrest-deficient 1)
- grp (grapes)
- rod (rough deal)
- Abi (Abelson interacting protein)
- Aven (Apoptosis and caspase activation inhibitor)
- CG3793 (uncharacterized protein)
- mor (moira)
- mus304 (mutagen-sensitive 304)
- PEK (pancreatic eIF-2alpha kinase)
- E2f2 (E2F transcription factor 2)
- CG13599 (uncharacterized protein)
- Mnn1 (Menin 1)
- Spindly (spindly)
- CycG (Cyclin G)
- CHES-1-like (Checkpoint suppressor 1-like)
- CycE (Cyclin E)
- CycA (Cyclin A)
- tefu (telomere fusion)
- Hus1-like (Hus1-like)
- Sap30 (SIN3-associated polypeptide 30)
- Cdc23 (Cell division cycle 23)
- bru1 (bruno 1)
- p115 (p115)
- Zw10 (Zeste-white 10)
- Z600 (Z600)
- BubR1 (Bub1-related kinase)
- Lis-1 (Lissencephaly-1)
- mad2 (mad2)
- Dhc64C (Dynein heavy chain 64C)
- smo (smoothened)
- Cdc7 (Cdc7 kinase)
- nbs (nbs)
- CG5181 (uncharacterized protein)
- mir-10404-4 (mir-10404-4 stem loop)
- Invadolysin (invadolysin)
- Wee1 (Wee1 kinase)
- APC7 (Anaphase Promoting Complex subunit 7)
- stg (string)
- Wdr81 (WD repeat domain 81)
- mir-10404-1 (mir-10404-1 stem loop)
- Myb (Myb oncogene-like)
- ex (expanded)
- N (Notch)
- REG (Proteasome regulator gamma)
- twe (twine)
- Rae1 (Rae1)
- Bub3 (Bub3)
- Prp38 (pre-mRNA processing factor 38)
- CG15602 (uncharacterized protein)
- Rbf (Retinoblastoma-family protein)
- Xpd (Xeroderma pigmentosum D)
- CycD (Cyclin D)
- Cdc14 (Cell division cycle 14)
- chif (chiffon)
- vih (vihar)
- CG11839 (uncharacterized protein)
- Sos (Son of sevenless)
- Rad17 (Rad17)
- lmgA (lemming A)
- Su(H) (Suppressor of Hairless)
- B52 (B52)
- mir-10404-5 (mir-10404-5 stem loop)

Identifier: GO:1901990
Synonyms: mitotic cell cycle control
Parent terms: is a regulation of mitotic cell cycle; is a regulation of cell cycle phase transition
Regulates: regulates mitotic cell cycle phase transition
Child terms with annotated genes: regulation of exit from mitosis (10); regulation of G2/M transition of mitotic cell cycle (36); regulation of mitotic metaphase/anaphase transition (26); negative regulation of mitotic cell cycle phase transition (53); positive regulation of mitotic cell cycle phase transition (27); regulation of G1/S transition of mitotic cell cycle (27)
